Organism: Homo sapiens
Source: Harmonizome dataset GO Biological Process Annotations 2023
Set type: biological process
Association: gene-biological process associations from curated gene annotations
Measurement: association by literature curation

Genes (7):
EFNA1, GRIN3A, NGEF, NLGN1, PTEN, PTPRS, SRGAP2C

Set: negative regulation of dendritic spine development
Any process that decreases the rate, frequency, or extent of dendritic spine development, the process whose specific outcome is the progression of the dendritic spine over time, from its formation to the mature structure. (Gene Ontology, GO_0061000)
Link: http://amigo.geneontology.org/amigo/term/GO_0061000
